E2F8
Homo sapiens, Harmonizome dataset Pathway Commons Protein-Protein Interactions

E2F transcription factor 8. This gene encodes a member of a family of transcription factors which regulate the expression of genes required for progression through the cell cycle. The encoded protein regulates progression from G1 to S phase by ensuring the nucleus divides at the proper time. Multiple alternatively spliced variants, encoding the same protein, have been identified. [provided by RefSeq, Jan 2012] (NCBI Entrez Gene Database, 79733)

Link: http://www.ncbi.nlm.nih.gov/gene/79733
Set type: interacting protein
Association: protein-protein associations from low-throughput or high-throughput protein-protein interaction data
Measurement: association by data aggregation

Genes (5):
ZDHHC17, E2F7, EWSR1, APP, LZTR1
